Organism: Mus musculus
Source: MSigDB 2026.2.Mm, Mammalian Phenotype Ontology

Members (166):
5430431A17Rik, Abca1, Adam17, Adamts6, Adgrl2, Agtr2, Alpk3, Ap2b1, Apol10b, Arb2a, Arhgap24, Ascc2, Atad5, Atcayos, Atp1a1, Atp2a2, Atp6ap2, Baz1b, Brat1, Casp8, Casq2, Cav1, Cav3, Cela2a, Chga,
Ckm, Ckmt2, Cnot3, Col11a1, Cox14, Cox7a1, Cpxm2, Csrp3, Ctsl, Cyp2j5, Des, Dnah11, Dnah5, Dnd1, Dsc2, Dusp8, Ecsit, Eftud2, Egfr, Emc4, Epo, Erg, Ergic2, Ergic3, Fam120b,
Fbn1, Fbxo22, Fitm1, Fitm2, Fkbp1b, Fnip1, Foxh1, Foxj1, Foxm1, Fzd8, Gaa, Gata5, Gbe1, Gcdh, Gla, Gngt2, Gpld1, Hdac9, Hdnr, Hey2, Hilpda, Hmga1, Hras, Hspb7, Hspb8,
Ier3, Ins2, Iqcb1, Irx4, Itgb3, Klf15, Klk1, Lama4, Lamp2, Ldb3, Lep, Lepr, Lmna, Lox, Lrig3, Lrp2, Man1b1, Map3k12, Mapk7, Mb, Mir503hg, Mlip, Mrgprd, Mrps12, Mthfd2,
Mus81, Mybpc3, Myh10, Myh6, Myl2, Mylk3, Ncor1, Ndst1, Ndufs6, Nedd4l, Nexn, Nkx2-5, Nos1, Nos3, Nppa, Ntf3, Oxa1l, Parp2, Pdlim5, Pfkm, Pkd1, Pla2g4a, Plat, Platr4, Pnpla2,
Ppp1r12b, Ppp3r1, Prdm15, Ptcd1, Ptpn11, Raf1, Rai2, Robo1, Rreb1, Rxfp3, Ryr2, Sap130, Scn2b, Scube3, Sec13, Skil, Slc10a2, Slc2a12, Slc8a1, Smtn, Snrk, Sos1, Stk39, Synm, Tal1,
Terc, Thbs4, Timp4, Tlr2, Tnnc1, Tonsl, Trappc10, Trex1, Trim63, Trpm2, Ttn, Vav2, Vav3, Vdr, Wnt5a, Zfp418

Gene list: MP_ABNORMAL_HEART_LEFT_VENTRICLE_SIZE
anomaly of the average size of the left ventricle compared to the average for a particular population
Exact source: MP:0010578
